ZNF527 (Homo sapiens): relations recorded in curated interaction databases

ZNF527 interacts with CUL3 (BioGRID) [PMID 35563538]; TRIM28 (BioGRID) [PMID 33961781].